Glutamate Mediated Excitotoxicity in Amyotrophic Lateral Sclerosis
Homo sapiens, Enrichr library Elsevier Pathway Collection

Set type: genes taking part in a curated pathway
Resource: http://www.transgene.ru/disease-pathways/

Genes (15):
- PDPK1 (3-phosphoinositide dependent protein kinase 1)
- CEBPB (CCAAT enhancer binding protein beta)
- XDH (xanthine dehydrogenase)
- BAX (BCL2 associated X, apoptosis regulator)
- NOS2 (nitric oxide synthase 2)
- SOD2 (superoxide dismutase 2)
- DAO (D-amino acid oxidase)
- HNRNPK (heterogeneous nuclear ribonucleoprotein K)
- SLC1A1 (solute carrier family 1 member 1)
- NFKBIA (NFKB inhibitor alpha)
- SLC1A2 (solute carrier family 1 member 2)
- CASP3 (caspase 3)
- AKT1 (AKT serine/threonine kinase 1)
- BAD (BCL2 associated agonist of cell death)
- SLC1A3 (solute carrier family 1 member 3)
